adult serotonergic SEM neuron
Drosophila melanogaster, Alliance of Genome Resources curated wild-type expression

Adult serotonergic neuron whose cell body is located in the posterior medial subesophageal ganglion (Valles and White, 1988). There are approximately five of these cells per hemisphere (Pooryasin and Fiala, 2015).

Identifier: FBbt:00110953
Synonyms: adult serotonergic medial subesophageal ganglion neuron; adult serotonergic SE3 neuron
Parent terms: is a serotonergic SE3 neuron; is a adult serotonergic SE neuron; part of adult brain

Genes expressed here (2):
- Trhn (Tryptophan hydroxylase neuronal): (adult stage, in situ reporter) PMID:20520823; (adult stage, in situ reporter) PMID:27936023
- ple (pale): (adult stage, in situ reporter) PMID:27936023
